Organism: Mus musculus
Source: CellMarker 2.0
Tissue: Cerebellum
Condition: normal

Marker genes (1):
- Gabra6 (gamma-aminobutyric acid type A receptor subunit alpha 6): experiment (PMID 34616064)

Cell type: Granular cell, Cerebellum
Papers: A transcriptomic atlas of mouse cerebellar cortex comprehensively defines cell types. Nature 2021 (PMID 34616064)
